Organism: Candida tropicalis MYA-3404
Source: Gene Ontology annotations
Aspect: biological process
Evidence codes: IEA electronic annotation

Genes annotated directly (1):
- CTRG_04098 (mannosylinositol phosphorylceramide synthase regulatory subunit): acts upstream of or within, IEA

Further genes annotated to more specific terms (6):
- GAL1 (galactokinase)
- HGT12 (Hgt12p)
- CTRG_03730 (uncharacterized protein)
- HGT10 (glucose-inactivated glycerol proton symporter)
- NAG6 (dynamin-like GTPase)
- NAG3 (Nag3p)

GO term: carbohydrate transport
The directed movement of carbohydrate into, out of or within a cell, or between cells, by means of some agent such as a transporter or pore. Carbohydrates are a group of organic compounds based of the general formula Cx(H2O)y.
Identifier: GO:0008643
Parent terms: is a transport
Child terms with annotated genes: carbohydrate transmembrane transport (6)
